positive regulation of pentose-phosphate shunt
Macaca mulatta, Gene Ontology annotations

Any process that activates or increases the frequency, rate or extent of pentose-phosphate shunt.

Identifier: GO:1905857
Parent terms: is a regulation of pentose-phosphate shunt; is a positive regulation of purine nucleotide metabolic process
Regulates: positively regulates pentose-phosphate shunt
Aspect: biological process
Evidence codes: IEA electronic annotation

Genes annotated directly (1):
- CCND2 (cyclin D2): involved in, IEA
